# Regulatory T(Treg) cell, Intestine, Metastatic colorectal cancer

Organism: Homo sapiens
Source: CellMarker 2.0
Tissue: Intestine
Condition: Metastatic colorectal cancer

Marker genes (1):
- FOXP3 (forkhead box P3): experiment (PMID 32923167)

Cell Ontology: CL:0000815
Papers: Metastasis immune-based scores predict patient survival. Oncoimmunology 2020 (PMID 32923167)
